Cell type: ZI-HTH GABA, allen brain
Species: Homo sapiens
Database: Human Reference Atlas ASCT+B tables
Located in: forebrain
Organ: allen brain
References: https://doi.org/10.64898/2025.12.15.694517

Gene markers (5):
- LINC02691 (long independently transcribed non-coding RNA 2691)
- ZFHX4-AS1 (ZFHX4 antisense RNA 1)
- SLC5A8 (solute carrier family 5 member 8)
- NRP1 (neuropilin 1)
- AGBL1 (AGBL carboxypeptidase 1)
